Organism: Homo sapiens
Source: Enrichr library PFOCR Pathways 2023
Set type: genes read from a pathway figure of a published paper
Resource: https://pfocr.wikipathways.org/

Genes (9):
RORB, CLOCK, TEF, FBXL3, PERP, PER1, DBP, PER2, PER3

Set: PMC5757216 F1
Study: PMC5757216
